Organism: Homo sapiens
Source: DSigDB
Evidence: text mining of abstracts

Genes named with it (2):
- PTGS1 (prostaglandin-endoperoxide synthase 1): PMID 22703724, 23614639, 23043222, 20004922, 20036014
- TNF (tumor necrosis factor): PMID 21213030, 19572976, 19572976, 19572976, 21929606

Compound: carprofen
